PMC6070710 F9
Homo sapiens, Enrichr library PFOCR Pathways 2023

Study: PMC6070710
Set type: genes read from a pathway figure of a published paper
Resource: https://pfocr.wikipathways.org/

Genes (10):
ATM ATR CCNB1 CCNB1-PS CCNB2 CD2 CYCS FAS MRE11 RB1
